Kinase: VRK1 (VRK serine/threonine kinase 1)
Organism: Homo sapiens
Source: KEA3, PhosD.All library
Content: substrates predicted by PhosD

Predicted substrates (284):
ABL1, AIRE, APTX, ARIH2, ARRB1, ASH1L, ATF1, ATF2, ATF3, ATF4, ATM, ATR, ATXN7, AURKA, AURKB, AURKC, BACH1, BARD1, BATF, BATF3, BAZ1B, BCL6, BMI1, BMX, BPTF,
BRCA1, BSG, BTK, CDK1, CDK2, CDK5, CDK7, CDK8, CDK9, CEBPA, CEBPB, CEBPE, CEBPG, CENPA, CHD3, CHEK1, CHEK2, CHL1, CHUK, CILK1, CLK3, COP1, CREB1, CREB3, CREB5,
CREBZF, CSK, CSNK1A1, CSNK1D, CSNK1E, CSNK2A1, CSNK2A2, CTCFL, CUL7, CUL9, CXXC1, DAPK1, DAPK3, DDIT3, DNMT3A, DPF2, DYRK1A, ECT2, EGFR, EGR1, EIF2AK2, EPHA3, EPHB4, ERBB4, FHL1,
FOS, FOSL1, FOSL2, FYN, GFI1, GPATCH8, GSK3B, H2AC20, H2AC4, H2AC6, H2AX, H2AZ1, H2BC17, H2BC21, H2BC26, H2BC3, H3-4, H3C1, H3C13, H4C16, HCFC1, HECTD3, HERC2, HINFP, HIPK1,
HIPK2, HIPK3, HMGB1, HMGB2, ICAM1, IGF1R, IGSF8, IKBKB, ING1, ING2, ING4, ING5, IRAK1, ITGB4, JDP2, JUN, JUNB, KAT6A, KAT7, KDM2B, KDM4A, KDM4C, KDM5B, KLF6, KMT2A,
KMT2C, KMT2E, LIG3, LIMS1, LRRK2, LYN, MACROH2A1, MAFB, MAFK, MAP2K4, MAP2K7, MAP3K1, MAPK1, MAPK10, MAPK11, MAPK13, MAPK14, MAPK3, MAPK7, MAPK8, MAPK9, MAPKAPK5, MAZ, MDC1, MECOM,
MKRN1, MNAT1, MOK, MTOR, MUL1, MYRF, NBN, NFATC2, NFE2L1, NFE2L2, NFYB, NLK, NPRL3, NTRK3, NUAK1, OBSL1, PAK1, PARP1, PASK, PATZ1, PAXIP1, PBK, PDLIM7, PHF1, PHF20,
PHF20L1, PHF8, PHKG2, PIAS4, PLAGL1, PLK1, PLK3, PML, POLL, PRDM2, PRDM6, PRKCA, PRKCB, PRKCD, PRKCE, PRKD1, PRKDC, PRMT3, PTK2, RAG1, RBX1, RCHY1, RELA, RFC1, RFFL,
RFWD3, RING1, RNF128, RNF146, RNF187, RNF2, RNF20, RNF34, RNF39, RPS6KA2, RPS6KA3, RPS6KA5, RUNX1, RUNX2, RYK, SKI, SMARCC1, SNAI1, SNAI2, SNRK, SOX10, SOX4, SOX8, SP1, SP3,
SRC, SRPK1, SRPK2, SSRP1, STAT1, STAT3, STAT4, STAT6, STK11, STK4, STUB1, SUPT3H, SUZ12, SYVN1, TAF4, TAF6, TAF9, TAF9B, TCF20, TEC, TNK2, TOPORS, TP53, TP53BP1, TP53RK,
TP63, TP73, TRAF2, TRIM24, TRIM27, TRIM28, TRIM39, TRIM59, TRIM8, TRRAP, TSSK6, TTK, TXNIP, UBE4B, UBR7, UHRF1, UHRF2, USP39, VRK1, VRK2, WT1, XRCC1, YY1, ZBTB16, ZBTB2,
ZBTB7A, ZHX1, ZMIZ1, ZMYND11, ZNF148, ZNF24, ZNF385A, ZNF420, ZNF668
